# regulation of brood size

Organism: Mus musculus
Source: Gene Ontology annotations
Aspect: biological process
Evidence codes: IGI genetic interaction; IMP mutant phenotype

Any process that modulates brood size. Brood size is the number of progeny that survive embryogenesis and are cared for at one time.

Genes annotated directly (3):
- Tekt4 (tektin 4): acts upstream of positive effect, IGI with Tekt3 PMID:18951373
- Sh3pxd2b (SH3 and PX domains 2B): involved in, IMP PMID:27711054
- Tekt3 (tektin 3): acts upstream of positive effect, IGI with Tekt4 PMID:18951373

Identifier: GO:0060378
Parent terms: is a multi-multicellular organism process; is a multicellular organismal reproductive process; is a biological regulation
